Organism: Danio rerio
Source: FishEnrichr library GO Biological Process 2018
Set type: genes annotated to a Gene Ontology biological process

Genes (31):
- rhobtb2b (Rho related BTB domain containing 2b)
- cdc42ep4b (CDC42 effector protein 4b)
- baiap2l1a (BAR/IMD domain containing adaptor protein 2 like 1a)
- wasa (WASP actin nucleation promoting factor a)
- rhobtb2a (Rho related BTB domain containing 2a)
- rac3a (Rac family small GTPase 3a)
- baiap2l2b (BAR/IMD domain containing adaptor protein 2 like 2b)
- si:dkey-263f15
- wasla (WASP like actin nucleation promoting factor a)
- cdc42ep2 (CDC42 effector protein 2)
- cdc42ep5 (CDC42 effector protein 5)
- rhobtb1 (Rho related BTB domain containing 1)
- cdc42ep3 (CDC42 effector protein 3)
- si:dkey-197j19
- cdc42ep1a (CDC42 effector protein 1a)
- zgc:158689 (zgc:158689)
- wasb (WASP actin nucleation promoting factor b)
- zgc:154093 (zgc:154093)
- cdc42ep1b (CDC42 effector protein 1b)
- baiap2l1b (BAR/IMD domain containing adaptor protein 2 like 1b)
- wipf1a (WAS/WASL interacting protein family, member 1a)
- baiap2b (BAR/IMD domain containing adaptor protein 2b)
- waslb (WASP like actin nucleation promoting factor b)
- baiap2a (BAR/IMD domain containing adaptor protein 2a)
- wipf2b (WAS/WASL interacting protein family, member 2b)
- cdc42ep4a (CDC42 effector protein 4a)
- rac3b (Rac family small GTPase 3b)
- wipf3 (WAS/WASL interacting protein family member 3)
- baiap2l2a (BAR/IMD domain containing adaptor protein 2 like 2a)
- wipf2a (WAS/WASL interacting protein family, member 2a)
- wipf1b (WAS/WASL interacting protein family, member 1b)

Gene set: positive regulation of actin filament polymerization (GO:0030838)
